GO term: MAP kinase scaffold activity
Species: Xenopus tropicalis
Database: Gene Ontology annotations
Description: The binding activity of a molecule that functions as a physical support for the assembly of a multiprotein mitogen-activated protein kinase (MAPK) complex. Binds multiple kinases of the MAPKKK cascade, and also upstream signaling proteins, permitting those molecules to function in a coordinated way. Bringing together multiple enzymes and their substrates enables the signal to be transduced quickly and efficiently.
Identifier: GO:0005078
Synonyms: MAP-kinase scaffold protein activity
Parent terms: is a signaling adaptor activity; is a protein complex scaffold activity
Aspect: molecular function
Evidence codes: IBA biological aspect of ancestor; IEA electronic annotation; ISS sequence or structural similarity

Genes annotated directly (7):
- akap13 (A-kinase anchoring protein 13): enables, IBA
- LOC100493724 (C-Jun-amino-terminal kinase-interacting protein 4): enables, IEA; IBA
- mapk8ip1 (mitogen-activated protein kinase 8 interacting protein 1): enables, IBA
- mapk8ip2 (mitogen-activated protein kinase 8 interacting protein 2): enables, IBA
- mapk8ip3 (mitogen-activated protein kinase 8 interacting protein 3): enables, IEA; IBA
- sh3rf1 (SH3 domain containing ring finger 1): enables, ISS
- spag9 (sperm associated antigen 9): enables, IEA; IBA
